phenylalanine-tRNA ligase activity
Danio rerio, Gene Ontology annotations

Catalysis of the reaction: ATP + L-phenylalanine + tRNA(Phe) = AMP + diphosphate + L-phenylalanyl-tRNA(Phe).

Identifier: GO:0004826
Synonyms: phenylalanyl-tRNA synthetase activity
Parent terms: is a aminoacyl-tRNA ligase activity
Aspect: molecular function
Evidence codes: IBA biological aspect of ancestor; IEA electronic annotation; ISS sequence or structural similarity

Genes annotated directly (2):
- farsa (phenylalanyl-tRNA synthetase subunit alpha): enables, IEA; ISS; IBA
- fdxacb1 (ferredoxin-fold anticodon binding domain containing 1): enables, IEA
